Set: RUNX3 human tf ARCHS4 coexpression
Species: Homo sapiens
Database: Enrichr library ARCHS4 TFs Coexp
Set type: genes whose expression correlates most with the named gene across public RNA-seq samples
Resource: http://amp.pharm.mssm.edu/archs4

Genes (299):
BTN3A3 SNX20 GRB2 NRROS ARHGAP30 DENND2D ADCY7 NLRC5 LILRB1 GZMM CD37 CARMIL2 IRF4 CYLD PLEKHA2 SP110 MX2 CCDC88B PLCB2 SASH3 TGFB1 NFKB1 PACS1 ABI3 FBRS
NFKBIE CTDSP1 AKNA PTPRC IL4R WIPF1 PGGHG STX11 NLRC3 SIPA1 SMAP2 NLRP1 TAP2 EHD1 DENND4B UBALD2 RNF166 FGD3 TNFAIP3 TYK2 ACAP1 IRF7 ARID5A SEPTIN1 LSP1
S1PR5 TRAF1 KLF13 EFHD2 THEMIS2 IRF1 IL16 PSD4 RCSD1 P2RY8 ARHGAP9 NOP53 ARHGAP4 TYMP TRAF3IP3 VASP OAS2 PLEK RPS6KA1 LGALS9 PPM1M TFEB SYTL1 RFTN1 CD53
PPP1R18 RNPEPL1 CDC42SE1 BTLA IKZF1 ARHGEF1 IRF9 DUSP2 HCLS1 MYD88 RAC2 RASSF5 PIK3CD PARVG TCIRG1 SEPTIN6 TNFRSF14 PRKD2 NCF1C CD300A CRTC2 PPP1R16B GPSM3 DOK3 CYBC1
LPXN JAK3 RIN3 STK4 PRF1 SPN NFKB2 ARHGAP25 P2RY10 PTPN6 ICAM3 SF1 RGS19 RP11-564A8.8 PPP1R9B ZNF831 RP11-1094M14.8 GNAI2 DENND1C VAV1 MAP4K1 ZAP70 CYTH4 FLI1 DOCK2
STAT5A HLA-A MKNK2 SH3KBP1 RASAL3 PARP10 IL21R WAS RNF44 DOCK10 IRF5 ISG20 TBC1D10C FCER2 PAX5 CCDC69 CIITA SBNO2 DOCK8 FMNL1 LAPTM5 ABHD17A HLA-B EVL RHOG
RGS14 CD4 ARHGAP27 ITGB2 ZNF276 IL2RB TMC8 MAP3K14 GRK6 MOB3A SPI1 RASGRP2 TNIP1 COTL1 LCP2 BTN3A1 TNFRSF1B PREX1 SAP25 RAP1A LY75 CORO1A CD48 RELT HLA-C
IKZF3 INPP5D GIMAP6 CD6 GPR55 TLR7 CYTH1 ZBTB32 CCDC88C DEF6 TICAM1 TNFRSF8 MYO1F NCKAP1L IL10RA HDAC10 GPR132 BCL2 CD80 GPR15 MAN2B1 ADPRH GMIP JADE2 RASGRP1
FAM53B CTD-2207O23.3 CD22 NOD2 FERMT3 GRK2 PSTPIP1 PIK3R5 PTK2B MYO9B LRCH4 FGR SH3BP1 STAT6 CD247 DOK2 LENG8 PLEKHO1 KCNAB2 HLA-E LYN MCOLN2 APBB1IP MLLT6 UNC13D
AOAH TBX21 PLEKHO2 PRMT2IP TNFAIP8 STXBP2 CYTIP CH507-9B2.1 CASP8 UBA7 GIMAP1-GIMAP5 EHBP1L1 SUN2 TRAF3 BTG1 STK10 ITGA4 ITGAL C11orf21 PIK3AP1 LIMD2 TEPSIN GBP2 BCL3 TRAPPC10
ARAP1 ATP2A3 NBEAL2 LCP1 CLEC2D ADAM8 CD5 SEPTIN9 RELB PPP6R1 TCF7 FNBP1 EML3 SP140 ETS1 RP11-686D22.10 FAM78A CD3E RAPGEF1 CORO7 MSN SEMA4D KLF2 TAP1 PRKCD
CSK ITK KDM2A MSL3 ARHGAP45 SH3BP2 RASA3 TRABD ARRB2 CD40 CYBA AKAP17A ABCA7 MPEG1 TAGAP HLA-DRB1 GADD45B ANKRD33B ADGRE5 XXBAC-BPG246D15.9 CARD11 CD7 PRKCH TMC6
